# PMC10149505-41392 2023 1393 MOESM2 ESM.xlsx-CPCMR-Hugo Symbol MEIS2

Organism: Homo sapiens
Source: Enrichr library Rummagene transcription factors
Set type: gene sets mined from supplementary tables of open-access papers
Resource: https://rummagene.com/

Genes (1375):
MVB12A, CNOT6, PLXNA3, KNL1, WDR87, ECE1, ZNF644, FPGT-TNNI3K, BMP1, FAXDC2, ACE2, KLHL40, FAM220A, LIPE, TMTC2, IL12RB1, MYO5B, TEKT3, CAPN2, COBL, USP17L29, ALPP, TEX15, RBM12, RAB44,
RABGGTA, CAVIN4, GTPBP2, MX2, LTN1, BPIFA2, GRHL1, ATP5MJ, NETO1, NXNL1, CXCL2, IDNK, CSF1R, ADGRV1, CDC34, TMEM236, EIF5B, EMC4, KMT2A, TMC7, TBP, PPP2R3A, PIP5K1C, TACC2, CASC3,
FOXA3, SEZ6L2, IFNA5, AMH, RBM12B, ANO3, SLC26A3, TBC1D14, PSMB2, GRIA2, SPATA31A3, VWF, EXOC3L1, NLRC5, ESAM, OR2M5, FNIP1, CHD3, LEPROTL1, APLP2, MLST8, ZNF384, PTPRO, GART, PIK3R2,
OR2M7, PCDHGA1, MICAL2, H2BC26, BSND, TIGD2, SHOC1, DCAF12, PRR5L, TSC22D1, MICALL2, IMP4, DYSF, INSM1, THBS1, ZNF462, ZNF605, CCDC51, PPP1R2P1, COL7A1, TNIP1, PAM, IGFBP2, ACSBG2, NEO1,
HACE1, PBX1, ATP6V1D, PHF21A, CMYA5, EFR3B, MTMR4, NPHP3, PCDHB10, GPR42, LRP1, ID2, KIF5A, PELP1, LCT, BLZF1, DNAH1, TGM6, PDZRN3, H3C14, AKT1, HYOU1, AMMECR1L, XYLB, PUS1,
PBRM1, HNRNPM, NT5C3A, SARAF, GALNT1, FBXW10, RGL3, MICAL3, CFAP70, IER5, UBAP2L, PTPRA, KYAT3, UNC80, DNAI3, FGD3, MYO5A, CDHR2, TAF1, ZNF773, FSTL3, LCE1B, CD19, DOCK5, DYRK1B,
TYW1B, ATP2B2, PPIP5K1, SNX22, GMEB2, TRAPPC3, FETUB, PSME4, MKLN1, CEP89, MTCH2, KCNH8, CDR2L, SAT1, ZNF585B, SH2B1, NGFR, ZNF735, CNTD1, DYNC2LI1, PPID, RTP1, RPS6KA3, ZC3H14, TM9SF3,
IFNA7, PSMD8, ABLIM3, RBM10, TARS1, LTBP1, SBSN, ATP7B, NUP58, LIMK2, DAGLB, PCDHB2, ADGRL4, PSMC4, TNNI3K, TNRC6C, SRP54, FST, COL1A1, YPEL3, CCN4, ARHGAP9, CITED2, CERS2, IFFO1,
USP17L1, ZNF486, RIN2, TENT2, CRAMP1, UBXN2B, RIPOR1, GRK4, KCNV2, TBXT, TXNRD3, THADA, LRRN3, ARCN1, GAP43, OPA1, OR5L1, NFIC, SPATA31C1, MMP15, FNBP1, PPRC1, DDX5, EPB41L4B, CFAP47,
PRRT4, GPX4, HCRTR2, CCDC47, RTTN, ATR, TMEFF2, ST6GALNAC3, R3HDM1, ARHGEF38, CDKN2C, SPSB2, MX1, NF1, CHTOP, OXR1, HNRNPA2B1, CRYBB3, POLD3, SCAF1, NUDT7, RBX1, PYGL, MUC19, TET3,
PTMA, PPP4C, SH3BP2, DAPK1, FCHSD2, REPIN1, SEMA3B, TMEM134, RIPOR3, ADD1, PTPN23, PCDHB9, PSTK, BICRA, PSMD3, POLE3, FASTKD5, UQCC2, SBF1, DNAH14, CHKB, NECTIN2, ARHGAP6, PCDH15, COL3A1,
WRAP53, SLC7A4, RALGPS1, CHRM1, KIAA1217, USP17L11, TMEM131, CASKIN2, A2M, CHPT1, NPHS1, DUSP1, GSPT2, ABL1, USP17L19, OSMR, ZNF395, PIAS1, ZXDA, GAPVD1, PIH1D1, KLHL31, ITGA3, ZSCAN2, SEMA6C,
AKR1A1, TACC1, RAD54L, PRDM9, CDK4, GAS2L3, XDH, EI24, FAM163B, ZNF526, BLOC1S2, SLC2A13, TUB, SNX1, USP17L18, DRC9, ERVFRD-1, PAK1, GET3, PHF3, ANKS1B, COL4A4, RYR3, CCDC60, LAMA1,
DNAH11, KRTAP5-10, UBE2Q1, RBM42, USP17L3, DPF1, NUDCD1, DGKQ, TENM4, HBP1, NECTIN4, ZNF722, ZNF365, ATP6V0D2, VIM, HOXB9, NRDC, CTBP1, LMTK3, DSP, STC2, EVPL, KAT7, PCDHA4, ZBTB37,
PKD1, NDST2, RBBP7, AKAP11, PLPP5, ATP8B2, MMRN2, SEC14L1, LNX1, CAGE1, CCDC80, COL5A3, GNA13, RGSL1, FIBP, INTS8, TMEM207, SZRD1, CCDC6, EIF4G2, TGFB1, PEA15, OAZ2, TMC2, PPP3CA,
PRSS56, PSRC1, HNRNPLL, PAPPA2, PICALM, HEATR5B, GNB2, USP17L21, APC2, EFNB2, CDH6, LRRFIP1, EZHIP, CEP131, XPO1, VCP, TBC1D10A, PEX11A, TCIRG1, FN1, KRT82, ARHGEF1, CXCL1, WDR53, RBM14,
ALDH1A3, ZNF729, TRIL, AKAP9, NSD3, MYPN, GRM2, ARL15, PIK3R6, CNIH2, ZC3H4, SLFN13, SFR1, EGFL7, EEA1, ATG14, DEFA5, FRMPD3, EXPH5, USP29, PROX1, RAB11A, RETREG3, FASLG, NUDT8,
UBXN1, OXSR1, CDC73, SORBS3, CLCA1, UBE2NL, PLEC, SPATA31E1, HAUS6, M6PR, SPEN, ABI3BP, FAM13A, CENPX, CUL7, ABCB11, ZNG1F, RAB35, NPEPPS, PER1, MAP3K10, SLC9D1, CC2D1A, DIAPH1, ZBTB5,
TCF12, AHCYL1, KRTAP12-3, STRA8, TSR1, SLMAP, ZSCAN21, SPATA31A6, DNAH9, PLK5, TNPO2, SLC30A9, KATNBL1, DNAH17, KRT81, EML5, KDM5C, GRAMD1B, EGFLAM, NFATC3, GYPB, ABCA8, AP2M1, NYAP1, PNPLA6,
ARHGEF11, GPC2, KIAA0930, SMCHD1, PGM1, ZNF777, SARS1, ARPC2, MYOM3, KCNAB1, UBR2, NPAS1, ANO7, THPO, NABP1, POGLUT3, MAB21L2, LPIN3, ZNF429, PPP1R2, SSNA1, XKR7, APOC4, ZNF506, FOXD4L6,
PNMA8B, SH2D4A, CELF1, BRD9, NCOR2, H3C13, ILK, MSH6, OGT, SIGLEC1, USP17L26, DDB1, PRKAA1, SS18, SYVN1, SGO2, LRTM1, OBSCN, DUOX2, RORA, TMEM39A, TMEM205, MALSU1, ZIC4, CCDC141,
IFNA21, SPATA31A7, EML6, POLR3A, NDUFS2, SIDT2, CEP164, PAFAH1B2, CELSR2, NEK8, FECH, KSR1, EMC7, TOE1, HRNR, USP17L10, TTPA, SPECC1, IFNA2, GPR12, MARK4, CNGA3, ARHGAP44, SHPRH, SLC4A5,
PDE12, ATP10D, RFPL2, AMOTL1, MPHOSPH9, DDRGK1, ALPG, ZNF585A, ZFAND4, KIAA1614, PPT1, CSPG4, PALLD, USF1, TNIP3, ESYT1, IQGAP1, LRRN1, MYO16, ARHGAP33, BLTP1, MAGED2, SMAD3, FAM220BP, CNOT2,
AHSA1, LACC1, FBXW9, MYLK, RASSF10, TBC1D10B, DTWD2, ING4, SF3B3, LRRC7, FRY, FHIP1A, SLC71A2, ALPI, FOXD4L1, MRC1, FTSJ3, SPTA1, ATP13A1, DCP1A, SLC39A6, TGFB1I1, AP5Z1, STAG1, ZNF235,
RMND5A, LCE1C, NEBL, CACNA1C, NPTN, TPTE2, GAS1, WDR6, FOXM1, MED23, PNISR, PLBD1, CYB5R2, FFAR3, ZBTB18, TPTE, CDK17, CLSTN3, SRSF7, LCE1E, ACAN, MAP2K6, PANK1, CFAP73, CNTNAP3C,
HK3, PELI1, HADHA, RFPL4A, MLLT3, EML2, EPN3, PAXIP1, PPP1R14D, DOT1L, CLK4, NHS, TRIM24, ACAD11, IFT57, MROH7, ADAMTS18, CLDN16, CBR4, CLK1, SLC5A6, EGR3, ITGA10, RNF207, SMPD2,
ITGA1, GOLGB1, SPIN1, ZBTB21, DNAH3, TPGS2, MYCT1, REV1, TRIP11, GYPA, STIM1, SCYL1, FGD4, ZBTB4, KCTD3, GRIN3A, TENM3, LCA5, FCHSD1, IFNA1, ATM, EID1, CCDC120, IFNA17, ZDHHC6,
ABT1, TRANK1, SH3TC2, COMTD1, G3BP2, PLCE1, WDR49, SEC31A, NUP107, WSB1, PIK3C2G, CACNA2D3, FUS, RNF213, CD44, HSF4, CRISP1, ZSCAN20, ARHGEF40, AIF1L, USP17L20, RADIL, UGT2B17, BRPF3, FER1L5,
PCDHB13, ZZEF1, USP8, CACNB1, MSANTD2, USP17L5, CNTNAP3B, JAKMIP3, ATRN, ANKRD24, SEMA3D, FCGBP, SEPTIN9, APH1A, EMC9, PIEZO1, SAMD9L, UBE2B, CCDC82, PCSK7, ZNF296, TRIM16, GAA, VPS11, UGT2B10,
WNT7B, MADCAM1, LMNA, FAF1, ADAM29, MTA2, FOXD4L4, ZNF358, TTLL4, ANK3, KMT2C, SCGB1A1, KCNJ12, ANKHD1-EIF4EBP3, EQTN, ZPR1, PDS5B, GYPE, PLXNA2, ARHGAP25, PTPRF, NOVA1, MTR, PCLO, KRTAP5-7,
CFI, RAB1A, WNK1, TAF4B, CYP4A22, GPRC5A, BBX, PROSER2, OR2T12, PEPD, HTRA2, MMP10, USP17L2, H3C15, MYH4, HUWE1, SYCP1, TJP2, ZNF598, SMG1, SLC6A14, POM121L2, CIZ1, PCCB, MANBA,
VAMP2, ZRANB2, ZNF280D, PKD1L1, SLC35F6, MUC2, ZER1, CNNM3, LAMTOR2, SCG2, CPZ, TFDP3, MRGPRE, ITGAM, CROCC, USP13, CAMSAP2, SUCO, CRYBG1, USP4, TCHH, FADS6, LRRC18, ACTN3, AHNAK,
ATP1A4, NRXN3, PCDHB14, TFG, ACAD10, COL23A1, CLPB, TNFRSF13B, FBXW10B, CCN2, CXCL3, COPA, CANX, EIF4ENIF1, TLR1, ZNF521, PCDHB4, IFNA13, RNF183, OR2T33, ANKHD1, TMEM132C, UGT2B4, NOP2, NRBP1,
IQCJ-SCHIP1, ZSCAN29, NECAB3, FGFR1, RELN, CRYBG3, STK40, ADCY1, DNAJC14, PZP, SMAD4, IL27RA, ARL1, HMGXB3, ADORA1, IK, ADAM19, POU3F2, PSMB7, FREM3, ZNF180, EIF4E1B, SERINC5, KPNB1, CPLANE2,
VWDE, PRSS41, ZNF208, MARCHF5, LUM, LRTM3, ZNF91, EVC2, H2BC13, NCKAP1, AHNAK2, CLEC4F, MYO5C, SSTR3, NOCT, DDX43, INTS12, MEIKIN, SLC22A17, POLR2A, CYP4A11, SMC1A, RFPL4AL1, FOXD4, TLE3,
PRPSAP1, UHMK1, TTN, CYTH2, RBBP8, NNT, ATG2A, ZMYM4, DNAH12, HNRNPH1, DMRTA2, SCN10A, CIB2, TUBD1, ATP1A1, SRCAP, CCNC, SLC22A4, THRAP3, OR2L3, WDR77, PLK3, ANKRD13C, STX17, PSMC3,
PSMA4, SPATA31A5, BTBD3, ADAMTS3, ANKMY1, CDC6, BCR, ZNF419, PHC2, PPP1R2B, E2F5, SPATA31C2, RAB2A, CHCHD7, FXR2, UBE2N, TLR9, USP17L12, BRIP1, MYRF, IFNA14, COPB2, ATP10B, FBXW7, TMEM121B,
RNF157, SYNE1, F9, FOXD4L3, MPL, LATS2, SULF1, SRSF5, ACADVL, PTPN14, CSNK1G2, PRX, COL6A5, ICAM2, ZNF236, PER3, KMT2B, P3H1, BEND3, CPXM1, CUBN, AJM1, NT5C, BAX, LYST,
CER1, TNRC18, USP32, KCMF1, RASSF9, UNC93A, CNKSR3, DMGDH, COX7A1, ACSF3, PADI3, OR2M2, CMTM5, CLPTM1, OR52E6, NAA10, CHRNA10, MUC16, HMCN2, RAPGEF6, DIP2C, SPATA31A1, PPP1R9A, LUC7L3, TLN1,
OR5L2, SF3B2, SND1, ZFHX4, DYNLL2, SHCBP1L, UGT2B11, TNFAIP1, UPK1B, COG6, GABRP, SLC6A12, TDRD1, SERF2, NUDT22, ZNF99, KIF1B, VWA2, INA, TSHZ2, UBN2, TULP3, PDZRN4, CROCC2, CAPG,
FPGS, DDX6, TYW1, OR52E8, RAD51D, SAFB2, AFAP1L2, IFNA10, ABHD4, WWC1, UNC119, CFAP52, TOB2, USP19, ANTXRL, KLF6, LGR5, EFCC1, FRZB, RSF1, PKD1L2, DNHD1, PPP1R37, KCTD9, KMT2D,
USP17L8, TAAR1, MRPS24, ODAD1, USP30, MARCKSL1, LMX1B, USP17L6P, IKZF2, TRAF7, LRRC8C, SLC9A9, SMAD9, PLCG1, BCL9, G3BP1, SSRP1, VIRMA, ARL8B, PHLDB1, CACNA1S, ILF3, PDIK1L, RPUSD4, EGFR,
PHF8, ZNG1A, TGFBRAP1, MAPKAP1, B4GAT1, ZNF679, PTPRD, RFPL1, OR2M3, MYH13, OR2L5, NDST4, PGAP2, NCOA1, RAB6B, IST1, PLEKHA1, PGLYRP4, PITPNA, PNMA5, ESR2, PPP2CA, ZNF445, ADAMTS20, ZDHHC5,
IL18RAP, ARHGAP26, USP17L27, GCC1, USP15, CNTNAP3, HR, CACNA1E, CBR1, AMFR, LARS2, USP6, DCTN1, PFAS, CLTC, MBNL1, PSMD11, LRTM2, SARM1, UGT2B7, OR2L2, GDAP2, TRIM16L, CARD11, CHMP7,
GPR37, KCNG1, CLK3, CLEC12B, KRTAP12-2, POLDIP2, CCT3, OR2L8, CKM, SNPH, MCM5, CTNND2, CUL9, ULK4, ARHGEF4, PRPF19, SIGLECL1, USP17L17, ZNF107, CHAF1A, MMP3, CORO1B, KRTAP5-2, GLI3, BLCAP,
CLIP2, OCEL1, GJD2, USP17L28, EFTUD2, EHD1, IPCEF1, BOC, TRAPPC11, JRK, LRRIQ4, CSDE1, PRRC2C, DUSP7, SLC25A19, ASH1L, IFNA8, ERBB2, MED13L, NECAP1, LRRC63, HIP1R, GPR156, IDH3G, IGF2BP3,
FOXD4L5, FAM161B, TCTN1, EFCAB8, SLAIN1, SHROOM3, SLC2A12, PARP14, ZMIZ2, PCDH8, ATP8B4, HIPK2, IFNA4, KRT10, SMG5, ERI3, ARID5A, UBA5, MAN2A1, TAF1L, DAP3, RASAL3, NDUFV1, USP17L30, USP17L7,
ELOVL6, ARID1B, MYO1C, CRMP1, TECPR1, IVNS1ABP, RFX6, TAOK1, USP34, MACF1, IFNA6, FBLN7, TESC, SETDB1, RNF17, TFDP1, FREM1, CDC25A, TTLL2, OR2T8, SPATA31D1, AGAP3, PPP2R5A, SLC16A12, RFPL3,
NVL, TRPM6, PACSIN1, ZSWIM8, KIF7, BBS7, EXTL2, CHD9, DCUN1D5, ZNG1E, TRIOBP, RAB7A, MYLIP, PPCS, SLITRK5, IFNA16, TSC2, UGT2B15, DTNBP1, RBM14-RBM4, KCNJ18, BCL3, NHSL1, SLC38A4, COPZ2,
NUFIP1, ALMS1, HDAC6, CAPRIN2, CSRP1, KRABD5, ZNF362, BMP2K, DYNC1H1, SMC1B, USP17L15, CASS4, NACAD, IKBKB, PDZD2, HERC1, KLHL14, ZNG1C, POLQ, LRRC41, ACTR2, LRRC59, COG2, ATRIP, ANGPT4,
MORN5, SLC6A11, TBC1D12, PYGM, PCDHGA3, CHD1L, ABCC8, UBR4, PIP4K2C, SENP3, USP17L24, MLH1, PUM2, PDCL, ZC3H12B, VPS13A, SCNN1B, MATCAP2, TDRD9, PM20D2, MAZ, SPTBN4, ZNG1B, LCAT, CATSPERE,
KIAA0232, SUPT6H, NUP205, PKMYT1, PDCL2, UGT2B28, NDUFA13, RPEL1, BTG1, UPP1, FRMD5, SIN3B, SH2D3C, DNAJB2, USP17L4, SLC25A4, WFS1, KMT2E, TLE7, GOLGA7, DHX30, PARP4, GNB5, FGFR2, SF1,
FAM234B, UBE2E1, TET1, TBC1D10C, TMPRSS15, TASOR2, TPM1, PPP4R3B, IPO5, KRT13, KIF3B, SEL1L, CACNA1B, ZXDB, E2F3, CAD, EIF2AK4, PPP2R2A, ELL2, USP17L13, CYP2E1, GRM4, USP17L22, GSPT1, MACROD2,
CDH3, MATN2, PCDHB8, SLFN11, CFAP43, CHD6, USP17L25, VMP1, TIAM1, DBN1, U2SURP, ANKH, CLDN7, GABARAPL2, GPR50, LLGL1, ELAC2, OR9I1, CCT2, AGAP1, PSMD13, MAST4, RPE, ALS2, VKORC1L1,
SLC49A4, CCT6B, EIF5, ARRDC3, HECTD2, RNF220, SLC20A1, HERPUD2, PRDM7, PCK2, SSPN, STK36, POLR3E, NUDCD2, BRD8, PARVG, CCDC88A, GRM5, ARL2, WIF1, CHD4, HPX, HOXD9, RPAP1, SIGLEC24P

Study: PMC10149505
